sulfur amino acid metabolic process
Candida albicans SC5314, Gene Ontology annotations

The chemical reactions and pathways involving amino acids containing sulfur.

Identifier: GO:0000096
Synonyms: sulfur amino acid metabolism; sulphur amino acid metabolic process; sulphur amino acid metabolism
Parent terms: is a sulfur compound metabolic process; is a carboxylic acid metabolic process
Child terms with annotated genes: sulfur amino acid biosynthetic process (18); sulfur amino acid catabolic process (2); L-methionine metabolic process (16); homocysteine metabolic process (11)
Aspect: biological process
Evidence codes: IMP mutant phenotype

Genes annotated directly (1):
- MET4 (Met4p): acts upstream of or within, IMP PMID:33724418

Further genes annotated to more specific terms (28):
CAALFM_C102970WA, CAALFM_C111100WA, CAALFM_C111610CA, CAALFM_C200390CA, CAALFM_C201160WA, CAALFM_C201860CA, CAALFM_C210460CA, CAALFM_C502820CA, CAALFM_C602960WA, CAALFM_C704210CA, CAALFM_CR09010CA, CBF1, CDG1, CTR9, CYS3, CYS4, ECM17, HOM2, HOM6, LAP3, MET1, MET13, MET15, MET2, MEU1,
SAH1, SNZ1, STR2
